cadmium ion transmembrane transport
Macaca mulatta, Gene Ontology annotations

A process in which a cadmium ion is transported from one side of a membrane to the other by means of some agent such as a transporter or pore.

Identifier: GO:0070574
Synonyms: cadmium ion membrane transport; transmembrane cadmium transport
Parent terms: is a cadmium ion transport; is a monoatomic cation transmembrane transport
Aspect: biological process
Evidence codes: IEA electronic annotation

Genes annotated directly: involved in, IEA (4):
- SLC11A1 (solute carrier family 11 member 1)
- SLC11A2 (solute carrier family 11 member 2)
- SLC39A2 (solute carrier family 39 member 2)
- SLC39A8 (solute carrier family 39 member 8)
